# PIP(18:1(9Z)/18:1(9Z))

Organism: Homo sapiens
Source: Harmonizome dataset HMDB Metabolites of Enzymes
Set type: metabolite
Association: protein-metabolite associations by manual literature curation
Measurement: association by literature curation

Genes (80):
INPPL1, PLSCR4, PLCE1, ATP10A, PLSCR2, PLCD3, PLCB1, ATP9A, PLCXD2, PIK3CA, ATP11B, ATP10B, ATP8A1, PIK3CD, PIP4P1, PIGH, PTDSS2, PIGA, ATP8A2, PIGN, PLCH2, PIGF, PIGQ, PIGL, PTDSS1,
PLCG2, PLCG1, PLCD4, PLCZ1, PIGY, PIGV, ASAP1, ATP10D, PIGT, PISD, PLSCR1, INPP5D, PITPNM1, ATP11A, PIGW, PIK3CG, PIGU, ATP11C, PITPNB, PITPNC1, ATP8B3, PIK3C3, PITPNA, ATP8B4, PIGC,
PLCB4, PIK3CB, PIP4P2, ATP8B1, PREX1, PIGZ, PITPNM2, PLEKHA8, PITPNM3, PLCD1, PLCB2, PIGG, PIGS, PLCXD1, PLSCR5, CAVIN2, PLCH1, PIGM, PLA1A, TPTE2, ACAP1, PLCB3, PIGX, ATP8B2, PIGO,
PLCXD3, PIGB, PLSCR3, PLTP, PTEN

Link: http://www.hmdb.ca/metabolites/HMDB09974
